# negative regulation of G2/M transition of mitotic cell cycle (GO:0010972)

Organism: Homo sapiens
Source: miEAA, GO Annotations indirect mature

microRNAs (53):
hsa-let-7a-5p, hsa-let-7b-5p, hsa-let-7c-5p, hsa-let-7d-5p, hsa-let-7e-5p, hsa-let-7f-5p, hsa-let-7g-5p, hsa-let-7i-5p, hsa-miR-1178-3p, hsa-miR-124-3p, hsa-miR-1304-3p, hsa-miR-181b-2-3p, hsa-miR-181b-3p, hsa-miR-202-3p, hsa-miR-204-5p, hsa-miR-208a-5p, hsa-miR-208b-5p, hsa-miR-21-5p, hsa-miR-218-5p, hsa-miR-2276-5p, hsa-miR-30a-5p, hsa-miR-331-3p, hsa-miR-335-5p, hsa-miR-338-3p, hsa-miR-34a-5p,
hsa-miR-3907, hsa-miR-4279, hsa-miR-4420, hsa-miR-4458, hsa-miR-4500, hsa-miR-4530, hsa-miR-4659a-3p, hsa-miR-4659b-3p, hsa-miR-4711-5p, hsa-miR-5589-3p, hsa-miR-5683, hsa-miR-642a-3p, hsa-miR-642a-5p, hsa-miR-642b-3p, hsa-miR-6719-3p, hsa-miR-6790-3p, hsa-miR-6821-3p, hsa-miR-6845-3p, hsa-miR-6875-3p, hsa-miR-6881-3p, hsa-miR-6892-3p, hsa-miR-7112-3p, hsa-miR-766-3p, hsa-miR-8066, hsa-miR-8485,
hsa-miR-877-3p, hsa-miR-888-3p, hsa-miR-98-5p
